Organism: Homo sapiens
Source: ChEA3 tissue library, colon
Content: genes co-expressed with the factor in samples of this tissue

Co-expressed genes (300):
CDC25A FTSJ3 YWHAG METAP2 MRM3 GPR3 SRRT NAT10 C1QBP SSRP1 LYAR AATF NPM1 PPP2CA NKRF TCP1 STIP1 PPM1G GTPBP4 EZH2 RAD23B CCT7 KMT5A SF3B2 CCNE1
SERBP1 HNRNPF CCT8 DHX9 BZW1P2 ILF2 ENTR1 ESF1 MAPRE1 PARP1 UTP14A GPATCH4 MCM4 ZC3H15 ALYREF NUCLEOLIN HTATSF1 HNRNPK DDX1 ERCC6L FAM3C2P AL022067.1 CACYBP HNRNPM RP11-673C5.1
AHSA1 PSMC1 SNRPB CTNNAL1 SUPT16H NOP2 EIF3A VBP1 ELOA FUBP3 HSP90AB1 PAK1IP1 NASP SET UTP18 CCT2 EIF2S1 YRDC ELAC2 EIF4H MCM3 ETF1 CDC6 HSF2 ERH
CCT5 NOP14 MRFAP1 RSL1D1 DBIL5P CHAF1A RPL6 GPR75 CSNK2A2 ZNF367 LMNB1 CCT4 UBFD1 YWHAQ EXOSC9 CSTF3 PSMB7 CCT6A SENP3-EIF4A1 LDHB RRN3 DNAJC2 SSB PSMD6 SNW1
DYNC1LI1 QSOX2 KHDRBS1 RPA1 MYH16 RRP1B PRPF4 EFTUD2 DNMT1 DDX46 BOD1 NCAPG HMGB2 TMEM81 SMG8 TFDP1 PARP2 LTV1 MCM2 WDR5 TGM1 PSPC1 DNAJC8 ULBP3 KPNB1
RBM17 RACGAP1 USP32P3 KARS1 ORC1 BMS1 NME1 CNBP CAPRIN1 POP1 RBM12 RPL5 SHCBP1 RPF2 ABCF2 PSMD11 ST13 NCAPG2 RPS10-NUDT3 PIP5K1A PABPC4 BUD23 ATP6V1E2 RRM1 KDM1A
PSMA3 HAT1 BAZ1B PPAT EIF4G1 EXO1 UBQLN1 CEP55 ABCE1 DDX21 TRAP1 POLR2B NAA15 PRC1 USP39 FKBP4 PAF1 MRM2 WDR46 UNG MCM6 CDCA5 KHSRP FOXM1 KIFC1
WDR75 SLBP SRP68 TAF3 NOC2L AURKA DDX23 TYMS ZIC2 PPIL4 LMNB2 TOP1MT SEPHS1 PSMC2 IPO5 SNRNP200 CDCA8 NCAPD2 CCDC43 PLD6 TPX2 USP5 TXNL1 MIEF1 KPNA2
DNAJA1 MAP2K1 FAF2 WDR43 TXLNG SMS SLC3A2 PDCD2 ANP32A CYB5D1 EPOP EIF3I HSPA4 U2AF2 PA2G4 RPL27 TIMM17A MIS18A PNO1 FASTKD5 H2AZ1 EIF3D DNAJA2 ZNF317 NRDC
KIF2C DLGAP5 TENT4A NAP1L4 UHRF1 MCM7 SUPV3L1 GRPEL1 MFAP1 UPF3B PPP5C MRPL45 RRP36 KIFBP FBXO45 ALOXE3 NIFK ARHGAP11A FOXD4L1 YTHDF1 MRGBP EIF3C TSN LSM14A MTHFD1L
DBF4 PPAN-P2RY11 ZBTB2 CTCF RAN AC068134.10 CTD-3138B18.4 RP11-849F2.7 TTC27 TEAD4 RTN4RL1 PRDX1 SRSF3 CLSPN SLTM KIF4A ALKBH8 SAE1 XRCC5 PRPF8 RP13-685P2.7 LSM12P1 XRCC6 NKIRAS1 DHX37
TYW3 RP11-155G14.5 SAFB RBBP6 PUS7 EIF4A1 ZKSCAN4 TRMT112 SLC39A6 SRSF1 PLA2G12AP1 PPP2R2A DHX33 GSPT1 CKS2 CDK2 BTG3 ZMYND19 HSPD1 ZNF146 SMC1A CKAP2L PRMT1 NUDT15 RFC4

Transcription factor: YBX1 (Y-box binding protein 1)
